Relations of Homo sapiens SLC2A10 in curated interaction databases, through Pathway Commons

SLC2A10 interacts with ESR2 (BioGRID) [PMID 29509190]; SRC (BioGRID) [PMID 33961781].